# Mowat-Wilson syndrome due to monosomy 2q22

Organism: Homo sapiens
Source: Orphanet rare diseases and associated genes

Associated genes (1):
- ZEB2 (zinc finger E-box binding homeobox 2): role in the phenotype, PMID:20301585

Identifier: ORPHA:261537
Parent terms: is a Mowat-Wilson syndrome; is a Partial deletion of the long arm of chromosome 2 syndrome; is a Chromosomal anomaly with epilepsy as a major feature
